# KDM6A 18722178 ChIP-ChIP U937 AND SAOS2 Human

Organism: Homo sapiens
Source: Enrichr library ChEA 2022
Set type: target genes near binding peaks of a transcription factor in ChIP experiments
Resource: https://maayanlab.cloud/chea3/

Genes (384):
CEP76, KIF15, KCTD10, MTF1, SENP1, RLF, CREG1, PPHLN1, GTF2H3, SNRPD3, MRPL20, MRPS27, RAD54B, ATF6, CDC25C, NT5DC3, CETN1, MNAT1, MDH1, ATG4C, BYSL, KRR1, KRTAP5-7, YIPF3, ATP6V0B,
BTD, CRYZ, ATF4, PFDN1, SPHK2, RAD51AP1, KLC4, ZBTB5, ASB7, NSDHL, CHEK1, MRPS11, MAP3K7, ITGB3BP, VLDLR, MRPS23, FANCD2, POLR3F, ANKRD49, SLC35A5, GFM2, UQCRC2, ALG2, MYNN, CEBPZ,
DHDDS, INVS, VPS4B, UROD, GOSR2, SF3B3, TRAPPC4, NPPA, POLDIP2, KIF14, MPV17, GOLGA4, ATP6V1H, FAU, DCTN4, DTL, GALNS, OXNAD1, QPCTL, INCENP, NECAP1, ASH2L, CDC20, NEURL2, ZNF133,
STX18, CSTF2, LETMD1, CTNND1, MFN2, MRPL27, WHR1, SAP18, SARS2, NDUFA3, NPEPL1, MRPS30, PHF5A, APTX, MEF2B, RXRB, IFRD1, SLC35B1, CLPTM1, PQBP1, ZNF224, LSG1, PPP2R5A, SUPV3L1, ASH1L,
NCBP1, SEC61B, LIG4, COG5, TM9SF4, CHEK2, ATG3, MRPS7, TMED10, BAG4, NUDT2, ERCC8, SEC11A, DBT, KIAA0408, ZNF576, PRPF31, SF3A3, AAMP, MTMR4, KIF2C, SYF2, SUPT7L, SAP30BP, NUDT21,
IGHMBP2, TMEM79, CDC23, CKS1B, PPCS, MRPS15, GOSR1, LINS1, PRPF4, CENPF, PEX12, ZNF426, APIP, TMEM41A, ZNF350, MRPL49, MRPL37, PPT1, EIF2S3, XPNPEP3, DNPEP, SERPINI1, CCT6B, COPS8, ANKRD13C,
CYB5B, DDX46, HADHB, HMGB2, DRD2, NEDD8, METTL1, STAM, ATP6V1D, DHX38, PAK1IP1, MRPS35, HBS1L, LIPT1, CWF19L1, QRSL1, RCC1, TPR, MLH1, CTDSPL2, CDKAL1, WDR77, HIRIP3, ALG11, GTF2E1,
RPUSD4, EIF2B1, SMC2, ITPA, TFB2M, EAF1, ELP4, MND1, DNAJA3, CNOT2, OS9, TMEM126A, MAPKAPK5, OGFOD1, ILF2, HOXB9, GLT8D1, RBM15, POLR1A, VPS52, LEMD3, ZNF10, MCOLN1, TAF11, SLC39A9,
DPM1, TERF2IP, PEX13, TOMM22, ZRANB2, COPS7B, COMMD9, FASTKD2, CDK7, MRPS18A, POLR2K, IKBKG, DPY30, RPS18, ZNF302, SLC5A6, ACBD3, DPH1, MOCS3, L3MBTL2, PRPF38B, POLR2J, TMEM126B, BSDC1, PCNP,
ARFRP1, ACOX3, PTPMT1, INA, RPS21, UMPS, GLA, PEX3, U2AF2, MRPL51, EXOSC5, MRPS34, TROAP, SLC7A6OS, NDUFB3, TMEM91, SNAPC5, ZNF408, POLR3K, MCM8, CSTF2T, SNRPD2, ATP6V1C1, NUFIP1, NME1,
PLAA, UROS, EMG1, MRPL44, EXOC5, RFC4, MRPL46, NUSAP1, SLC12A9, CHMP4A, ZNF142, PEPD, CNBP, KBTBD4, TIMM23, ZNF84, ACO2, NXT2, FOXRED1, DCTN5, FUNDC2, TM9SF2, RNF113A, CDCA8, OSGEP,
EXO1, TXNL4B, PNO1, GINS1, ZDHHC6, MRPL4, MAGOH, HTRA2, SLC25A11, TARDBP, RNF26, BRF2, RBBP5, MRPS18C, HSPA5, CAPZA1, ORMDL2, NFYA, STAM2, BUB1B, PRMT7, RPAP1, FCGRT, STK16, NCBP2,
LZTR1, ASF1B, NAT10, HDAC6, INTS7, CCDC59, NCAPD2, MRPL43, ABT1, ZNF180, BET1, SART3, BCS1L, ALG8, PSME3, ARL8B, DNAJC9, ECD, TCF12, ALKBH1, NDUFA7, PSMA2, CCNT1, DDX41, MRPL9,
DNAJC14, MRPL16, NIT1, RFC3, PSMA5, WBP4, MRPL32, PSMB7, BLOC1S1, ZBTB45, TRIP11, WDR48, YIPF4, DDX49, SDF2, COMMD2, SRA1, GMPPB, HAX1, NUDT5, SENP2, ERCC5, SLC39A7, COPZ1, PCNA,
SDHC, TBC1D19, TMEM87A, SLC30A9, SRPRB, METTL2A, TAF6, SNX11, TIMM9, UBQLN1, RPS27A, ING4, OSBPL9, WDR46, NUF2, FBXO28, TBP, FYRD1, TUBGCP6, GFM1, TRAIP, MTX1, LARS2, ARHGAP11A, TSN,
ARID4A, BRD8, MRPS14, BRD1, RECQL5, DDX23, TRUB2, BUD31, COPA

Study: PMID:18722178
